Structure: posterior lateral line ganglion
Species: Danio rerio
Database: Alliance of Genome Resources curated wild-type expression
Description: The posterior lateral line ganglion develops from a cranial ectodermal placode and contains sensory neurons that innervate the posterior lateral line system.
Identifier: ZFA:0001314
Synonyms: pLLg; posterior lateral line ganglia
Parent terms: is a anatomical entity; is a lateral line ganglion
Aspect: zebrafish anatomy

Genes expressed here (90):
- ckbb (creatine kinase, brain b): (Pharyngula:Prim-5, RNA in situ) PMID:11731259
- nes (nestin): (Larval:Protruding-mouth, RNA in situ) PMID:17651502; (Larval:Day 4, RNA in situ) PMID:17651502
- gpm6ab (glycoprotein M6Ab): (Pharyngula:Prim-5, RNA in situ) PMID:16289898
- nrg1 (neuregulin 1): (Pharyngula:Prim-15, RNA in situ) PMID:19745155; (Pharyngula:Prim-15, RNA in situ) PMID:21965611
- dpysl3 (dihydropyrimidinase like 3): (Pharyngula:Prim-5, RNA in situ) PMID:15922676
- gria4b (glutamate ionotropic receptor AMPA type subunit 4b): (Larval:Protruding-mouth, RNA in situ) PMID:18224707
- cadm1a (cell adhesion molecule 1a): (Hatching:Long-pec, RNA in situ) PMID:18095341
- six1b (SIX homeobox 1b): (Pharyngula:Prim-5, RNA in situ) PMID:17035528
- ntrk2b (neurotrophic tyrosine kinase, receptor, type 2b): (Juvenile:Days 45-89, immunohistochemistry) PMID:20162349
- mdga1 (MAM domain containing glycosylphosphatidylinositol anchor 1): (Hatching:Long-pec, RNA in situ) PMID:25572423
- sncb (synuclein, beta): (Hatching:Long-pec, RNA in situ) PMID:29344929
- stmn2a (stathmin 2a): (Pharyngula:Prim-5, RNA in situ) PMID:20621975; (Pharyngula:Prim-5, RNA in situ) PMID:19272335; 5 more
- myo10l1 (myosin X, like 1): (Pharyngula:Prim-15, RNA in situ) PMID:18078791
- actr10 (actin related protein 10): (Larval:Day 5, RNA in situ) PMID:28414272; (Larval:Protruding-mouth, RNA in situ) PMID:28414272
- slc71a1-2 (solute carrier family 71 member 1-2): (Larval:Day 4, RNA in situ) PMID:36124551; (Hatching:Long-pec, RNA in situ) PMID:36124551
- appa (amyloid beta precursor protein a): (Pharyngula:Prim-5, RNA in situ) PMID:11862463; (Pharyngula:Prim-25, RNA in situ) PMID:22275008
- gria2a (glutamate ionotropic receptor AMPA type subunit 2a): (Larval:Protruding-mouth, RNA in situ) PMID:18224707
- grm8b (glutamate metabotropic receptor 8b): (Larval:Day 5, RNA in situ) PMID:23047810
- st8sia1 (ST8 alpha-N-acetyl-neuraminide alpha-2,8-sialyltransferase 1): (Pharyngula:Prim-25, RNA in situ) PMID:18642128
- trpv1 (transient receptor potential cation channel, subfamily V, member 1): (Pharyngula:Prim-5, RNA in situ) PMID:35168237; (Pharyngula:Prim-5, RNA in situ) PMID:23516290; 2 more
- cntnap2a (contactin associated protein 2a): (Larval:Protruding-mouth, RNA in situ) PMID:22378871
- cacnb3a (calcium voltage-gated channel auxiliary subunit beta 3a): (Hatching:Long-pec, RNA in situ) PMID:19035348
- cdh10a (cadherin 10, type 2a (T2-cadherin)): (Pharyngula:Prim-15, RNA in situ) PMID:16488669; (Pharyngula:Prim-5, RNA in situ) PMID:16488669; 1 more
- dnm1a (dynamin 1a): (Pharyngula:Prim-5, RNA in situ) PMID:37031448
- kif5aa (kinesin family member 5A, a): (Pharyngula:Prim-5, RNA in situ) PMID:23684767
- dpysl5a (dihydropyrimidinase like 5a): (Pharyngula:Prim-5, RNA in situ) PMID:15922676
- dpysl4 (dihydropyrimidinase like 4): (Pharyngula:Prim-5, RNA in situ) PMID:15922676
- dctn1a (dynactin subunit 1a): (Larval:Day 4, RNA in situ) PMID:28414272
- mbpa (myelin basic protein a): (Larval:Day 4, RNA in situ) PMID:31180326; (Larval:Day 4, RNA in situ) PMID:24319099
- isl1a (ISL LIM homeobox 1a): (Pharyngula:Prim-5, RNA in situ) PMID:25074687
- klf6a (KLF transcription factor 6a): (Hatching:Long-pec, RNA in situ) PMID:20430021; (Pharyngula:Prim-5, RNA in situ) PMID:20430021; 1 more
- spry1 (sprouty homolog 1, antagonist of FGF signaling (Drosophila)): (Larval:Day 5, RNA in situ) PMID:18729221
- mmp25b (matrix metallopeptidase 25b): (Pharyngula:Prim-25, RNA in situ) PMID:25074687; (Hatching:Long-pec, RNA in situ) PMID:25074687; 1 more
- cdh4 (cadherin 4, type 1, R-cadherin (retinal)): (Hatching:Long-pec, immunohistochemistry) PMID:17279575
- gria3a (glutamate ionotropic receptor AMPA type subunit 3a): (Larval:Protruding-mouth, RNA in situ) PMID:18224707
- chga (chromogranin A): (Hatching:Long-pec, RNA in situ) PMID:18586978; (Pharyngula:Prim-15, RNA in situ) PMID:18586978
- erbb3b (erb-b2 receptor tyrosine kinase 3b): (Pharyngula:Prim-15, RNA in situ) PMID:19745155
- bmper (BMP binding endothelial regulator): (Hatching:Long-pec, RNA in situ) PMID:16439480
- dre-mir-183 (microRNA 183): (Larval:Day 5, RNA in situ) PMID:17711588
- nsfa (N-ethylmaleimide-sensitive factor a): (Larval:Protruding-mouth, RNA in situ) PMID:16581508; (Pharyngula:Prim-15, RNA in situ) PMID:16581508
- pappaa (pregnancy-associated plasma protein A, pappalysin 1a): (Hatching:Long-pec, RNA in situ) PMID:25754827
- cacnb3b (calcium voltage-gated channel auxiliary subunit beta 3b): (Hatching:Long-pec, RNA in situ) PMID:19035348
- kifbp (kinesin family binding protein): (Hatching:Long-pec, RNA in situ) PMID:20621975; (Pharyngula:Prim-15, RNA in situ) PMID:18192286
- klc4 (kinesin light chain 4): (Hatching:Long-pec, RNA in situ) PMID:36222498; (Pharyngula:Prim-5, RNA in situ) PMID:36222498
- scn8aa (sodium channel, voltage gated, type VIII, alpha subunit a): (Pharyngula:Prim-5, RNA in situ) PMID:18729213; (Pharyngula:Prim-5, RNA in situ) PMID:20225246; 1 more
- sptan1 (spectrin alpha, non-erythrocytic 1): (Pharyngula:Prim-5, RNA in situ) PMID:17331725; (Pharyngula:Prim-25, RNA in situ) PMID:17331725
- ndrg4 (NDRG family member 4): (Hatching:Long-pec, RNA in situ) PMID:27902705; (Hatching:Long-pec, RNA in situ) PMID:18407257; 4 more
- kcnn1b (potassium calcium-activated channel subfamily N member 1b): (Hatching:Long-pec, RNA in situ) PMID:33728688
- tubb5 (tubulin, beta 5): (Pharyngula:Prim-25, RNA in situ) PMID:24089481
- gfra1a (gdnf family receptor alpha 1a): (Hatching:Long-pec, RNA in situ) PMID:14660438; (Pharyngula:Prim-15, RNA in situ) PMID:20974953; 1 more
- neurog1 (neurogenin 1): (Pharyngula:Prim-5, RNA in situ) PMID:36130215
- shox2 (shox homeobox 2): (Pharyngula:Prim-5, RNA in situ) PMID:36594417
- oxr1b (oxidation resistance 1b): (Larval:Protruding-mouth, RNA in situ) PMID:34111665; (Pharyngula:Prim-5, RNA in situ) PMID:36130215; 6 more
- appb (amyloid beta precursor protein b): (Pharyngula:Prim-5, RNA in situ) PMID:11862463
- stmn2b (stathmin 2b): (Hatching:Long-pec, RNA in situ) PMID:20621975; (Hatching:Long-pec, RNA in situ) PMID:19272335; 5 more
- sox10 (SRY-box transcription factor 10): (Pharyngula:Prim-5, RNA in situ) PMID:11684650
- gria3b (glutamate ionotropic receptor AMPA type subunit 3b): (Larval:Protruding-mouth, RNA in situ) PMID:18224707
- cadm3 (cell adhesion molecule 3): (Hatching:Long-pec, RNA in situ) PMID:18095341
- dmxl2 (Dmx like 2): (Larval:Protruding-mouth, RNA in situ) PMID:22875945
- syn1 (synapsin I): (Pharyngula:Prim-15, RNA in situ) PMID:25239370
- adam19b (ADAM metallopeptidase domain 19b): (Pharyngula:Prim-5, RNA in situ) PMID:30894803; (Larval:Day 4, RNA in situ) PMID:30894803; 2 more
- prune2 (prune homolog 2 with BCH domain): (Pharyngula:Prim-5, RNA in situ) PMID:28300657
- neurod1 (neuronal differentiation 1): (Larval:Protruding-mouth, RNA in situ) PMID:16077092; (Pharyngula:Prim-15, RNA in situ) PMID:24040141; 9 more
- ret (ret proto-oncogene receptor tyrosine kinase): (Pharyngula:Prim-5, RNA in situ) PMID:10357894; (Hatching:Long-pec, RNA in situ) PMID:14660438; 1 more
- sncgb (synuclein, gamma b (breast cancer-specific protein 1)): (Larval:Protruding-mouth, immunohistochemistry) PMID:19235732
- mapk8ip3 (mitogen-activated protein kinase 8 interacting protein 3): (Hatching:Long-pec, RNA in situ) PMID:23468645
- oxr1a (oxidation resistance 1a): (Pharyngula:Prim-15, RNA in situ) PMID:32987694
- cdh6 (cadherin 6): (Pharyngula:High-pec, RNA in situ) PMID:21584906; (Pharyngula:Prim-15, RNA in situ) PMID:16488669; 3 more
- epcam (epithelial cell adhesion molecule): (Pharyngula:Prim-5, RNA in situ) PMID:16552761
- adgrg6 (adhesion G protein-coupled receptor G6): (Larval:Day 4, RNA in situ) PMID:19745155; (Hatching:Long-pec, RNA in situ) PMID:19745155; 1 more
- barx1 (BARX homeobox 1): (Larval:Protruding-mouth, RNA in situ) PMID:18590717
- rspo2 (R-spondin 2): (Pharyngula:Prim-25, RNA in situ) PMID:25448983; (Pharyngula:Prim-5, RNA in situ) PMID:25448983; 2 more
- elavl3 (ELAV like RNA binding protein 3): (Pharyngula:Prim-25, RNA in situ) PMID:24089481; (Hatching:Long-pec, immunohistochemistry) PMID:17279575; 1 more
- trpm2 (transient receptor potential cation channel, subfamily M, member 2): (Hatching:Long-pec, RNA in situ) PMID:23908157
- eya1 (EYA transcriptional coactivator and phosphatase 1): (Pharyngula:Prim-5, RNA in situ) PMID:20043901
- gfra1b (gdnf family receptor alpha 1b): (Pharyngula:Prim-15, RNA in situ) PMID:20974953; (Hatching:Long-pec, RNA in situ) PMID:14660438
- cadm2a (cell adhesion molecule 2a): (Hatching:Long-pec, RNA in situ) PMID:18095341
- dctn1b (dynactin subunit 1b): (Larval:Day 4, RNA in situ) PMID:28414272; (Hatching:Long-pec, RNA in situ) PMID:28414272; 1 more
- adarb1a (adenosine deaminase RNA specific B1a): (Pharyngula:Prim-25, RNA in situ) PMID:24818983; (Hatching:Long-pec, RNA in situ) PMID:24818983; 3 more
- snap25b (synaptosome associated protein 25b): (Hatching:Long-pec, RNA in situ) PMID:27902705; (Larval:Protruding-mouth, RNA in situ) PMID:27902705
- aplp2 (amyloid beta precursor like protein 2): (Pharyngula:Prim-25, RNA in situ) PMID:22275008
- foxd3 (forkhead box D3): (Hatching:Long-pec, RNA in situ) PMID:19570850; (Pharyngula:Prim-25, RNA in situ) PMID:19570850; 1 more
- gria4a (glutamate ionotropic receptor AMPA type subunit 4a): (Larval:Protruding-mouth, RNA in situ) PMID:18224707
- cadm4 (cell adhesion molecule 4): (Hatching:Long-pec, RNA in situ) PMID:18095341
- met (MET proto-oncogene, receptor tyrosine kinase): (Pharyngula:Prim-5, RNA in situ) PMID:19732764
- dpysl2b (dihydropyrimidinase like 2b): (Pharyngula:Prim-5, RNA in situ) PMID:15922676
- slc71a1-1 (solute carrier family 71 member 1-1): (Hatching:Long-pec, RNA in situ) PMID:36124551; (Larval:Day 4, RNA in situ) PMID:36124551; 1 more
- cntn2 (contactin 2): (Pharyngula:Prim-5, immunohistochemistry) PMID:29777776; (Pharyngula:Prim-5, immunohistochemistry) PMID:19013446; 3 more
- dkk3a (dickkopf WNT signaling pathway inhibitor 3a): (Larval:Protruding-mouth, RNA in situ) PMID:21889616; (Pharyngula:Prim-25, RNA in situ) PMID:21889616; 1 more
- socs4 (suppressor of cytokine signaling 4): (Hatching:Long-pec, RNA in situ) PMID:35204004; (Larval:Days 7-13, RNA in situ) PMID:35204004; 1 more
